# beta-thalassemia major

Organism: Xenopus tropicalis
Source: Alliance of Genome Resources disease annotations
Evidence codes: IEA electronic annotation

A beta thalassemia that is characterized by severe anemia and enlarged liver and spleen before 2 years of age.

Associated genes (2):
- pon2 (paraoxonase 2): marker via orthology, IEA based on PON1 (Hsa)
- ins (insulin): marker via orthology, IEA based on INS (Hsa)

Identifier: DOID:0080771
Synonyms: beta+ thalassemia, silent allele; beta-E-thalassemia; beta-Knossos-thalassemia; beta-plus-thalassemia; Beta-Showa-Yakushiji Thalassemia; beta-thal/Hb E
Parent terms: is a autosomal recessive disease; is a beta thalassemia
